# PD232520

Organism: Homo sapiens
Source: Probes & Drugs

Targets (15):
- ALDH1A1 (aldehyde dehydrogenase 1 family member A1): biochemical pActivity 4.65
- ALOX12 (arachidonate 12-lipoxygenase, 12S type): biochemical pActivity 4.8
- BLM (BLM RecQ like helicase): biochemical pActivity 5.1
- FFP: biochemical pActivity 4.15
- HIF1A (hypoxia inducible factor 1 subunit alpha): biochemical pActivity 5.0
- KDM4E (lysine demethylase 4E): biochemical pActivity 4.6
- KMT2A (lysine methyltransferase 2A): biochemical pActivity 4.4
- L3MBTL1 (L3MBTL histone methyl-lysine binding protein 1): biochemical pActivity 4.95
- LMNA (lamin A/C): biochemical pActivity 4.95
- MAPT (microtubule associated protein tau): biochemical pActivity 4.95
- MEN1 (menin 1): biochemical pActivity 4.4
- POLB (DNA polymerase beta): biochemical pActivity 5.5
- RECQL (RecQ like helicase): biochemical pActivity 5.15
- TDP1 (tyrosyl-DNA phosphodiesterase 1): biochemical pActivity 5.6
- TGR: biochemical pActivity 4.2
